stress-activated MAPK cascade
Mus musculus, Gene Ontology annotations

A MAPK cascade that starts with the activation of a stress-activated MAP kinase cascade.

Identifier: GO:0051403
Synonyms: stress-activated MAPK signaling pathway; stress-activated MAPK signalling pathway; stress-activated MAPKKK cascade; stress-activated MAPKKK signaling pathway; stress-activated MAPKKK signalling pathway
Parent terms: is a MAPK cascade; is a stress-activated protein kinase signaling cascade
Aspect: biological process
Evidence codes: IBA biological aspect of ancestor; IEA electronic annotation; IMP mutant phenotype; ISO sequence orthology; ISS sequence or structural similarity

Genes annotated directly (11):
- Mapk11 (mitogen-activated protein kinase 11): involved in, IEA; ISO; ISS PMID:8663524
- Mapk8 (mitogen-activated protein kinase 8): involved in, ISO
- Taok2 (TAO kinase 2): involved in, ISS; IEA; ISO
- Cryab (crystallin, alpha B): involved in, ISO; IEA
- Cd2ap (CD2-associated protein): acts upstream of or within, IMP PMID:15213232
- Map2k7 (mitogen-activated protein kinase kinase 7): involved in, IBA; ISO
- Map3k13 (mitogen-activated protein kinase kinase kinase 13): involved in, IBA; IEA; ISO
- Map3k20 (mitogen-activated protein kinase kinase kinase 20): involved in, IMP PMID:32289254; IBA; IEA; ISO
- Mapk13 (mitogen-activated protein kinase 13): involved in, ISS; IEA; ISO
- Mapk14 (mitogen-activated protein kinase 14): involved in, ISO
- Agt (angiotensinogen): involved in, ISO

Genes annotated directly: involved in, IEA; ISO (5):
Map2k6, Map3k5, Map3k7, Mapk3, Mapk1
